# protein deglycase activity

Organism: Xenopus laevis
Source: Gene Ontology annotations
Aspect: molecular function
Evidence codes: IEA electronic annotation

Catalysis of the removal of a sugar or dicarbonyl from a glycated L-arginine, L-lysine or L-cysteine residue within proteins that have been attacked and modified by glyoxal or 2-oxopropanal.

Genes annotated directly (2):
- park7.S (parkinson protein 7 S homeolog): enables, IEA
- park7.L (parkinson protein 7 L homeolog): enables, IEA

Identifier: GO:0036524
Synonyms: glyoxylase III
Parent terms: is a hydrolase activity, acting on carbon-nitrogen (but not peptide) bonds, in linear amides; is a catalytic activity, acting on a protein
